Organism: Xenopus laevis
Source: Gene Ontology annotations
Aspect: cellular component
Evidence codes: IEA electronic annotation

Genes annotated directly (2):
- rnf212b.L (ring finger protein 212B L homeolog): located in, IEA
- ccnb1ip1.L (cyclin B1 interacting protein 1, E3 ubiquitin protein ligase L homeolog): located in, IEA

Further genes annotated to more specific terms (1):
- syce2.L

GO term: synaptonemal complex
A proteinaceous scaffold found between homologous chromosomes during meiosis. It consists of 2 lateral elements and a central element, all running parallel to each other. Transverse filaments connect the lateral elements to the central element.
Identifier: GO:0000795
Parent terms: is a synaptonemal structure
Child terms with annotated genes: central element (1)
